blepharocheilodontic syndrome 1
Homo sapiens, Alliance of Genome Resources disease annotations

A blepharocheilodontic syndrome that has material basis in heterozygous mutation in the CDH1 gene on chromosome 16q22.

Identifier: DOID:0080345
Synonyms: BCDS1
Parent terms: is a blepharocheilodontic syndrome
Evidence codes: IAGP association of genotype and phenotype

Associated genes (1):
- CDH1 (cadherin 1): implicated, IAGP
